Neuromesodermal progenitor cell, Embryonic stem cell
Mus musculus, CellMarker 2.0

Papers: Reconstruction of dynamic regulatory networks reveals signaling-induced topology changes associated with germ layer specification. Stem cell reports 2022 (PMID 35090587)
Tissue: Embryonic stem cell
Condition: normal

Marker genes (1):
- T (brachyury, T-box transcription factor T): experiment (PMID 35090587)
